Compound: ETIFOXINE
Species: Homo sapiens
Database: DGIdb

Targets (16):
- GABRA1 (gamma-aminobutyric acid type A receptor subunit alpha1): inhibitor; ChEMBL
- GABRA2 (gamma-aminobutyric acid type A receptor subunit alpha2): inhibitor; ChEMBL
- GABRA3 (gamma-aminobutyric acid type A receptor subunit alpha3): inhibitor; ChEMBL
- GABRA4 (gamma-aminobutyric acid type A receptor subunit alpha4): inhibitor; ChEMBL
- GABRA5 (gamma-aminobutyric acid type A receptor subunit alpha5): inhibitor; ChEMBL
- GABRA6 (gamma-aminobutyric acid type A receptor subunit alpha6): inhibitor; ChEMBL
- GABRB1 (gamma-aminobutyric acid type A receptor subunit beta1): inhibitor; ChEMBL
- GABRB2 (gamma-aminobutyric acid type A receptor subunit beta2): inhibitor; ChEMBL
- GABRB3 (gamma-aminobutyric acid type A receptor subunit beta3): inhibitor; ChEMBL
- GABRD (gamma-aminobutyric acid type A receptor subunit delta): inhibitor; ChEMBL
- GABRE (gamma-aminobutyric acid type A receptor subunit epsilon): inhibitor; ChEMBL
- GABRG1 (gamma-aminobutyric acid type A receptor subunit gamma1): inhibitor; ChEMBL
- GABRG2 (gamma-aminobutyric acid type A receptor subunit gamma2): inhibitor; ChEMBL
- GABRG3 (gamma-aminobutyric acid type A receptor subunit gamma3): inhibitor; ChEMBL
- GABRP (gamma-aminobutyric acid type A receptor subunit pi): inhibitor; ChEMBL
- GABRQ (gamma-aminobutyric acid type A receptor subunit theta): inhibitor; ChEMBL
